Set: Afibrinogenemia
Species: Homo sapiens
Database: Enrichr library Rare Diseases GeneRIF ARCHS4 Predictions
Set type: genes associated with a disease
Resource: https://www.ncbi.nlm.nih.gov/gene/about-generif

Genes (200):
A1CF, A2M, ABCB11, ABCB4, ABCC2, ABCC6, ABCG5, ABCG8, ACOT12, ACOX2, ACSM2A, ACSM2B, ACSM5, ADH1A, ADH4, ADH6, AFM, AGT, AGXT, AGXT2, AHSG, AKR1C4, ALB, ALDH4A1, AMBP,
AMDHD1, ANG, ANGPTL3, AOX1, APCS, APOA2, APOA5, APOB, APOC1, APOC2, APOC3, APOC4-APOC2, APOF, APOH, APOM, ARG1, ASGR1, ASGR2, BAAT, BHMT, BHMT2, C2, C2orf72, C3, C3P1,
C4A, C4B, C4BPA, C4B_2, C5, C6, C8A, C8B, C9, CES1, CFB, CFH, CFHR1, CFHR2, CFHR3, CFHR4, CFHR5, CFI, CP, CPB2, CPN1, CYP2A6, CYP2B6, CYP2C18, CYP2C8,
CYP2C9, CYP2D6, CYP2E1, CYP4A11, CYP4A22, CYP4F2, CYP8B1, DPYS, EHHADH, ENTPD5, F11, F12, F13B, F2, F5, F7, F9, FCN2, FGA, FGB, FGG, FGL1, FMO3, FMO5, FTCD,
G6PC1, GBP7, GCKR, GJB1, GLYATL1, GLYCTK, GYS2, HABP2, HAO1, HAO2, HGD, HGFAC, HMGCS2, HNF4A, HP, HPD, HPN, HPR, HPX, HRG, HSD17B6, HYAL1, INHBC, ITIH1, ITIH2,
ITIH3, ITIH4, KNG1, LPA, LRG1, MASP2, MAT1A, MBL2, MLXIPL, MST1, MST1P2, MTND4P20, NR1H4, NR1I2, ORM1, ORM2, OTC, PAH, PCSK6, PGLYRP2, PIPOX, PLA2G12B, PLG, PLGLB2, PON1,
POR, PROC, PRODH2, PROS1, RBP4, RBP5, RGN, RP11-407N17.3, RP4-608O15.3, RP5-966M1.6, SAA4, SEC16B, SEMA4G, SERPINA1, SERPINA10, SERPINA11, SERPINA3, SERPINA4, SERPINA5, SERPINA7, SERPINC1, SERPIND1, SERPINF2, SLC10A1, SLC13A5,
SLC22A1, SLC22A7, SLC25A47, SLC28A1, SLC2A2, SLC38A3, SLC39A14, SLCO1B1, SMLR1, TAT, TDO2, TF, TFR2, TM4SF5, TMPRSS6, UGT1A1, UGT1A3, UGT1A4, UGT1A9, UGT2B10, UGT2B15, UGT2B4, UGT2B7, UROC1, VTN
